Organism: Gallus gallus
Source: miEAA, miRBase Pubmed precursor

microRNAs (112):
- gga-mir-30d
- gga-mir-29c
- gga-mir-133c
- gga-mir-200a
- gga-mir-196-5
- gga-mir-30a
- gga-mir-103-1
- gga-let-7c
- gga-mir-34b
- gga-mir-27b
- gga-mir-1a-2
- gga-mir-122-2
- gga-mir-302a
- gga-mir-184
- gga-mir-20a
- gga-let-7g
- gga-mir-29b-1
- gga-mir-16-2
- gga-let-7j
- gga-mir-146a
- gga-mir-153
- gga-mir-181a-1
- gga-mir-7-1
- gga-mir-30c-2
- gga-mir-140
- gga-mir-133a-2
- gga-mir-135a-2
- gga-mir-128-1
- gga-mir-19a
- gga-mir-103-2
- gga-mir-124b
- gga-mir-181b-1
- gga-mir-125b-2
- gga-let-7f
- gga-mir-181a-2
- gga-mir-99a
- gga-mir-133a-1
- gga-mir-183
- gga-mir-223
- gga-mir-218-1
- gga-mir-196-4
- gga-mir-18a
- gga-mir-204-2
- gga-mir-10b
- gga-mir-137
- gga-mir-148a
- gga-mir-204-1
- gga-mir-100
- gga-let-7k
- gga-mir-15b
- gga-mir-23b
- gga-mir-196-1
- gga-mir-9-2
- gga-mir-196-2
- gga-mir-199-1
- gga-mir-187
- gga-mir-301a
- gga-mir-216a
- gga-mir-7b
- gga-mir-30c-1
- gga-mir-190a
- gga-mir-133b
- gga-mir-181b-2
- gga-mir-34c
- gga-mir-122-1
- gga-mir-135a-3
- gga-mir-130b
- gga-mir-30e
- gga-mir-18b
- gga-mir-15a
- gga-mir-199-2
- gga-mir-128-2
- gga-mir-217
- gga-mir-222a
- gga-mir-24
- gga-let-7a-1
- gga-mir-205b
- gga-mir-138-2
- gga-mir-221
- gga-mir-205a
- gga-mir-106
- gga-mir-34a
- gga-mir-26a
- gga-mir-7-2
- gga-mir-29a
- gga-mir-1b
- gga-mir-218-2
- gga-mir-17
- gga-mir-130a
- gga-mir-138-1
- gga-mir-215
- gga-let-7i
- gga-mir-107
- gga-mir-16-1
- gga-mir-92-1
- gga-mir-155
- gga-mir-1a-1
- gga-mir-31
- gga-let-7d
- gga-mir-32
- gga-mir-206
- gga-mir-126
- gga-mir-19b
- gga-mir-29b-2
- gga-let-7a-3
- gga-mir-196-3
- gga-mir-200b
- gga-mir-194
- gga-mir-142
- gga-let-7a-2
- gga-mir-203a
- gga-let-7b

microRNA set: 15592404
